Disease: nanophthalmos
Species: Homo sapiens
Database: Rat Genome Database disease ontology annotations
Description: A microphthalmia that is characterized by a small eye with a short axial length, severe hyperopia, an elevated lens/eye ratio, and a high incidence of angle-closure glaucoma.
Identifier: DOID:0080634
Synonyms: nanophthalmia
Parent terms: is a microphthalmia
Child terms with annotated genes: Nanophthalmos 1 (1); Nanophthalmos 2 (1); Nanophthalmos 4 (2)
Evidence codes: IAGP association of genotype and phenotype; ISS sequence or structural similarity

Genes annotated directly (2):
- PRSS56 (serine protease 56): IAGP from ClinVar PMID:25741868; ISS from MouseDO
- MYRF (myelin regulatory factor): IAGP PMID:31048900

Further genes annotated to more specific terms (3):
TMEM98 FUS MFRP
